Organism: Homo sapiens
Source: Probes & Drugs

Targets (7):
- RXRA (retinoid X receptor alpha): biochemical pActivity 8.1; cellular pActivity 8.57
- RARB (retinoic acid receptor beta): biochemical pActivity 5.33; cellular pActivity 5.02
- RARG (retinoic acid receptor gamma): biochemical pActivity 5.0
- RXRG (retinoid X receptor gamma): biochemical pActivity 7.41; cellular pActivity 7.08
- RXRB (retinoid X receptor beta): biochemical pActivity 7.75; cellular pActivity 8.4
- RARA (retinoic acid receptor alpha): biochemical pActivity 5.56
- PPARG (peroxisome proliferator activated receptor gamma): biochemical pActivity 5.25

Compound: LG 101506
